Pterygium of the conjunctiva and cornea
Homo sapiens, Enrichr library Rare Diseases AutoRIF ARCHS4 Predictions

Set type: genes associated with a disease
Resource: https://amp.pharm.mssm.edu/geneshot/

Genes (200):
ABCD1, ACADVL, ACP2, ADAM15, ADH1C, ALDH4A1, ANPEP, ANXA11, AP1B1, APH1A, APOL1, AQP3, ARHGEF16, ASL, B3GNT3, BAIAP2L1, BCL3, BICDL2, C1QA, C1QB, C1QC, CAPN1, CAPNS1, CAPZB, CCL15-CCL14,
CD9, CDC42BPG, CDC42EP5, CEBPB, CERS2, CES1, CES2, CFB, CGN, CHMP4B, CLCN7, CLDN23, CLDN4, CLDN7, CNDP2, CNOT12, COL18A1, CORO1B, CREG1, CTDSP1, CTNNA1, CTNND1, CTSA, CTSD, CTSH,
CTSZ, CYFIP1, CYP4F12, DNM2, DTX2, DUOXA1, ELF3, ELMO3, EPHX1, EPS8L2, ERF, ESRP2, ESRRA, F11R, FAM3D, FCGRT, FLII, FOSL2, FURIN, FUT3, FXYD3, GAA, GAK, GNB2, GRINA,
GRN, H6PD, IL13RA1, INF2, ISY1-RAB43, ITGB5, ITPKC, JUP, KCNQ1, KHNYN, KIAA2013, KLF5, LAD1, LAMP1, LASP1, LGALS3, LGALS3BP, LRP10, LRP5, LSR, MAN2B1, MAPKAPK2, MGAT1, MGAT4B, MICALL2,
MINK1, MISP, MOGS, MVP, MYH14, MYO1D, NAGLU, NBL1, NECTIN2, NHSL3, NIBAN2, NOP9, NR1H4, NR1I2, NUCB1, OGFR, OSGIN1, P4HB, PACSIN2, PCK2, PGAP6, PKP3, PLCB3, PLXNB2, PLXND1,
PNPLA6, POR, PPARD, PRKCD, PRSS8, RAB1B, RAB20, RAB25, RAB35, RAB5C, RARG, RER1, RHOC, RNPEP, RP11-468E2.1, RRBP1, RXRA, S100A11, SBNO2, SCAMP2, SCNN1A, SCPEP1, SDC1, SDC4, SDCBP2,
SDF4, SEC61A1, SELENOP, SEPTIN9, SERINC2, SERPING1, SLC12A7, SLC38A10, SLC39A7, SLC44A4, SLCO2B1, SMARCD2, SNX33, SPINT1, SPSB1, SQOR, ST14, ST6GALNAC1, STEAP3, STOM, STXBP2, TACSTD2, TCIRG1, TFE3, TGOLN2,
TICAM1, TJP2, TJP3, TMBIM1, TMEM127, TMEM259, TMEM54, TMEM63B, TMT1A, TNFRSF14, TNFRSF1A, TNIP1, TOM1, TPCN1, TRAF7, TRIP10, TSPAN1, TYMP, UNC93B1, UPF1, VILL, WDR1, WDR81, ZC3H12A, ZDHHC5
